Organism: Homo sapiens
Source: DSigDB
Evidence: approved drug, PubChem bioassay activity

Targets (17):
- ADRA2A (adrenoceptor alpha 2A): IC50 1.375 uM
- CHRM2 (cholinergic receptor muscarinic 2): IC50 1.425 uM
- CHRM4 (cholinergic receptor muscarinic 4): IC50 1.58 uM
- CHRM5 (cholinergic receptor muscarinic 5): IC50 2.885 uM
- DRD3 (dopamine receptor D3): IC50 3.998 uM
- HTR2A (5-hydroxytryptamine receptor 2A): IC50 1.639 uM
- HTR2C (5-hydroxytryptamine receptor 2C): IC50 3.278 uM
- KCNH2 (potassium voltage-gated channel subfamily H member 2): IC50 15.7215 uM
- MAOA (monoamine oxidase A): IC50 0.793 uM
- S100B (S100 calcium binding protein B): Kd 1.0 uM
- SLC22A1 (solute carrier family 22 member 1): IC50 22.1 uM
- SLC22A2 (solute carrier family 22 member 2): IC50 1.2 uM
- SLC22A3 (solute carrier family 22 member 3): IC50 9.5 uM
- SLC47A1 (solute carrier family 47 member 1): IC50 0.41 uM; IC50 2.0 uM; IC50 2.7 uM
- SLC47A2 (solute carrier family 47 member 2): IC50 2.7 uM; IC50 10.4 uM
- SLC6A2 (solute carrier family 6 member 2): IC50 2.214 uM
- SLC6A3 (solute carrier family 6 member 3): IC50 3.159 uM

Compound: pentamidine
